Multiple congenital anomalies
Homo sapiens, DisGeNET, all sources

UMLS: C0000772
Class: Congenital Abnormality

Score 0.3 or more (17):
CTNNB1 FGFR2 PTEN BMAL1 CECR CHUK GPER1 GSK3B POLD1 LEFTY2 TP63 KYNU NRXN1 HAAO SETBP1 AFF4 NADSYN1

Score 0.1 to 0.3 (234):
ACTB, ACTC1, ACTG1, ACTG2, ACVR1, ACAN, ATP1A3, ATP6V1B1, ATRX, KIF1A, BMP7, BRAF, CACNA1A, CCND2, CDC42, CHD4, CHRNG, CLTC, COL1A2, COL2A1, COL11A1, COL11A2, CREBBP, CSF1R, CYP21A2,
DDX3X, DHCR7, DNAH5, DNMT3A, DOCK1, DVL1, DYRK1A, ECHS1, EFNB1, EP300, ETV6, BPTF, FBN1, FGD1, FOXG1, FLT4, GAA, GJA1, GJA8, GLE1, GLI2, GNAS, GPD1, GUCY2D, HADHA,
HIVEP2, HNRNPK, HRAS, RBPJ, ITPR1, JAK1, ANOS1, KCNH2, KRT12, LRP5, SMAD2, MAN2B1, MEF2C, KMT2A, MN1, MTIF2, MYO7A, NEB, NDUFB3, NF1, NFIA, NHS, NODAL, NOTCH1, NTRK1,
OTX2, PAX2, CHMP1A, PDHA1, ATP8B1, PIK3CA, PIK3R2, PKD2, PLCB4, PLP1, PPP3CA, PRF1, PRPS1, PTPN11, PYCR1, RAF1, RARB, RIT1, RPL5, RPS6KA3, MSMO1, SCN5A, SKI, SLC16A2, SMARCA4,
SMARCB1, SMARCE1, SON, SOS1, SOX2, SOX11, STAT3, TBCE, TFAP2A, NR2F2, THRA, TRIO, TRPS1, TTN, USH2A, KDM6A, VRK1, VWF, TUBA1A, SHOC2, KMT2D, AAAS, RBM10, SMC1A, CUL3,
PPM1D, CASK, CDK13, NRP2, SYNGAP1, PIGQ, EFTUD2, RECQL4, ECEL1, ZEB2, MED12, ABCC9, HNRNPR, SF3B4, STAG1, TUBB3, ZBTB18, CTCF, RAI1, ZMYND11, SRCAP, WDR45, CHEK2, PUF60, MORC2,
RAB3GAP1, NMNAT2, POGZ, PHF8, IQCE, SATB2, MED13L, ADNP, TGDS, KAT6B, RBFOX2, RAB3GAP2, VAX2, NIPBL, AUTS2, VPS33B, FOXP1, ANKRD11, GMPPB, COQ4, MYO15A, TMEM216, WAC, PTRH2, RAB23,
TMCO1, MAGEL2, DLL4, SAMD9, BCOR, SETD5, CHD7, TRMU, PACS1, HHAT, HDAC8, ZC4H2, ARID1B, AARS2, CHD8, ZSWIM6, GRHL3, TRPV4, ALX4, FKBP10, PIEZO2, ZNF335, CDH23, XYLT2, IRF2BPL,
NSD1, BCL11B, CPLANE1, GNPTAB, THOC6, BBS10, WDR26, ASXL3, CLPB, PHF6, COL27A1, UBE3B, TMEM67, PKDCC, NDUFAF2, TWIST2, METTL23, CANT1, SPNS2, AMER1, B3GALNT2, SPRED1, LCA5, ASXL1, TUBB,
ASPM, CHAMP1, KANSL1, SOX2-OT, KIF7, DIPK1A, C10orf105, TMEM151B, TTN-AS1
